# mouth disease

Organism: Homo sapiens
Source: Alliance of Genome Resources disease annotations
Further genes annotated only to more specific terms: 473
Evidence codes: IAGP association of genotype and phenotype; IDA direct assay; IEA electronic annotation; IEP expression pattern

A gastrointestinal system disease that is located in the mouth.

Associated genes (42):
- IL18 (interleukin 18): implicated, IAGP PMID:17854431
- BMP4 (bone morphogenetic protein 4): marker, IEP PMID:16393252
- TLR4 (toll like receptor 4): marker, IEP PMID:22672741
- TP53 (tumor protein p53): marker, IEP PMID:16393253 | implicated, IAGP PMID:12120703 | marker via orthology, IEA based on Tp53 (Rno)
- DNMT3B (DNA methyltransferase 3 beta): implicated, IAGP PMID:22236544 | marker, IEP PMID:22236544
- NAT2 (N-acetyltransferase 2): implicated, IAGP PMID:17290401
- ERBB2 (erb-b2 receptor tyrosine kinase 2): marker via orthology, IEA based on Erbb2 (Rno)
- MIR155 (microRNA 155): marker, IEP PMID:29276184; IEP PMID:29813046
- CCR6 (C-C motif chemokine receptor 6): marker, IEP PMID:16454813
- PLAU (plasminogen activator, urokinase): implicated, IAGP PMID:15356878
- SOD2 (superoxide dismutase 2): implicated, IAGP PMID:21940907
- HRAS (HRas proto-oncogene, GTPase): marker via orthology, IEA based on Hras (Rno)
- MIR19A (microRNA 19a): marker, IEP PMID:29813046
- ERCC2 (ERCC excision repair 2, TFIIH core complex helicase subunit): implicated, IAGP PMID:17290401
- MMP2 (matrix metallopeptidase 2): marker, IEP PMID:22554030
- TLR9 (toll like receptor 9): marker, IEP PMID:22672741
- PTGS2 (prostaglandin-endoperoxide synthase 2): implicated via orthology, IEA based on Ptgs2 (Rno)
- IL6 (interleukin 6): marker, IEP PMID:30684712
- FLG (filaggrin): marker, IEP PMID:28000306
- IL1A (interleukin 1 alpha): marker, IEP PMID:16476030
- NRAS (NRAS proto-oncogene, GTPase): marker via orthology, IEA based on Nras (Rno)
- XRCC1 (X-ray repair cross complementing 1): implicated, IAGP PMID:17290401
- FUBP1 (far upstream element binding protein 1): marker, IEP PMID:32481602
- IL2 (interleukin 2): implicated, IDA PMID:1666936
- ETS1 (ETS proto-oncogene 1, transcription factor): marker via orthology, IEA based on Ets1 (Rno)
- CDKN1A (cyclin dependent kinase inhibitor 1A): marker, IEP PMID:12076323
- ERBB3 (erb-b2 receptor tyrosine kinase 3): marker via orthology, IEA based on Erbb3 (Rno)
- CCL20 (C-C motif chemokine ligand 20): marker, IEP PMID:16454813
- KIF4A (kinesin family member 4A): implicated, IAGP
- CCR2 (C-C motif chemokine receptor 2): implicated, IAGP PMID:21570337
- CCR5 (C-C motif chemokine receptor 5): marker, IEP PMID:23490419
- CRP (C-reactive protein): marker via orthology, IEA based on Crp (Rno)
- FGFR1 (fibroblast growth factor receptor 1): marker via orthology, IEA based on Fgfr1 (Rno)
- TLR2 (toll like receptor 2): marker, IEP PMID:21544941
- TBX21 (T-box transcription factor 21): marker via orthology, IEA based on Tbx21 (Rno)
- AKAP11 (A-kinase anchoring protein 11): marker, IEP PMID:15849745
- DNMT1 (DNA methyltransferase 1): marker, IEP PMID:22236544
- CSF1 (colony stimulating factor 1): implicated via orthology, IEA based on Csf1 (Rno)
- HSPD1 (heat shock protein family D (Hsp60) member 1): marker, IEP PMID:20580281
- STAT4 (signal transducer and activator of transcription 4): implicated, IAGP PMID:21719445
- CBR3 (carbonyl reductase 3): marker, IEP PMID:19088887
- GSTM1 (glutathione S-transferase mu 1): implicated, IAGP PMID:16521944

Shown not to apply (3):
- GSTT1 (glutathione S-transferase theta 1)
- CCL2 (C-C motif chemokine ligand 2)
- IL18 : not implicated, IAGP PMID:17854431

Identifier: DOID:403
Synonyms: mouth diseases
Parent terms: is a sensory system disease; is a gastrointestinal system disease; is a Stomatognathic Diseases
Child terms with annotated genes: oral cavity carcinoma in situ (1); dental radicular dysplasia (1); mucositis (9); salivary gland disease (72); tooth disease (125); tongue disease (62); Behcet's disease (62); facial nerve disease (31); periodontal disease (98); oral submucous fibrosis (5); Mouth Abnormalities (72); Mouth Neoplasms (138); lip disease (81); stomatitis (14); oral mucosa leukoplakia (12)
